ARL5B (Homo sapiens): relations recorded in MSigDB transcription factor motif sets

ARL5B has its expression controlled by ELK1; ETS1; GABPA; GABPB1; GABPB2; GATA1; HIF1A; IRF8; LEF1; LMO2; MYOD1; PAX4; TCF3; VSX1; ZIC1; ZIC3.